Organism: Drosophila melanogaster
Source: FlyBase phenotype annotations (phenotypic class, or the anatomical structure affected)

Genes whose perturbation gives this phenotype (1):
- repo (reversed polarity): repo<EX84> PMID:7768175; repo<EX52> PMID:7768175; repo<00692> PMID:7768175

Phenotype: VUM2 neuron
